# IL1R

Organism: Caenorhabditis elegans
Source: Alliance of Genome Resources curated wild-type expression

Inner labial neuron

Genes expressed here (57):
- ttll-11 (Tubulin polyglutamylase ttll-11): (Nematoda Life Stage, in situ reporter) PMID:29129530
- trpa-1 (Ion transport domain-containing protein;Transient receptor potential cation channel subfamily A member 1 homolog): (Nematoda Life Stage, in situ reporter) PMID:17450139
- ceh-44 (Homeobox protein cut-like ceh-44): (L4 larva Ce, expression assay) PMID:32814896
- deg-1 (Degenerin deg-1): (Nematoda Life Stage, in situ reporter) PMID:8994058
- ceh-43 (Homeobox domain-containing protein;Homeobox protein ceh-43): (L4 larva Ce, in situ reporter) PMID:32814896
- acc-2 (Acetylcholine-gated chloride channel subunit acc-2): (Nematoda Life Stage, in situ reporter) PMID:33378642
- ceh-88 (Homeobox domain-containing protein): (L4 larva Ce, in situ reporter) PMID:32814896
- lin-41 (Protein lin-41): (Nematoda Life Stage, expression assay) PMID:35622497
- srab-12 (Serpentine Receptor, class AB (class A-like)): (Nematoda Life Stage, in situ reporter) PMID:15618405
- eat-4 (Major facilitator superfamily (MFS) profile domain-containing protein;putative vesicular glutamate transporter eat-4): (Nematoda Life Stage, in situ reporter) PMID:9870947; (Nematoda Life Stage, in situ reporter) PMID:36330709; 2 more
- egl-4 (cGMP-dependent protein kinase;cGMP-dependent protein kinase egl-4): (Nematoda Life Stage, in situ reporter) PMID:12495624
- ceh-48 (One cut domain family member): (L4 larva Ce, in situ reporter) PMID:32814896
- tcl-2 (T-cell defective protein 2): (Nematoda Life Stage, in situ reporter) PMID:12679102
- ceh-21 (Homeobox protein ceh-21): (L4 larva Ce, in situ reporter) PMID:32814896
- nfya-1 (Nuclear transcription factor Y subunit nfya-1): (larva Ce, in situ reporter) PMID:36330709; (adult Ce, in situ reporter) PMID:36330709
- ref-2 (Zinc finger transcription factor ref-2): (larva Ce, in situ reporter) PMID:28972122; (adult Ce, in situ reporter) PMID:28972122
- unc-7 (Innexin;Innexin unc-7): (Nematoda Life Stage, in situ reporter) PMID:19621339
- ceh-74 (Homeobox domain-containing protein): (L4 larva Ce, in situ reporter) PMID:32814896
- sox-2 (HMG box domain-containing protein;Transcription factor sox-2): (Nematoda Life Stage, RNA in situ) PMID:26153233; (Nematoda Life Stage, in situ reporter) PMID:26341465
- nlp-11 (Neuropeptide-like peptide 11): (Nematoda Life Stage, in situ reporter) PMID:11717458
- flp-3 (TPLGTMRF-amide): (Nematoda Life Stage, in situ reporter) PMID:34741504; (Nematoda Life Stage, in situ reporter) PMID:34465863; 3 more
- ceh-38 (Homeobox protein ceh-38;One cut domain family member): (L4 larva Ce, in situ reporter) PMID:32814896
- ceh-41 (Homeobox domain-containing protein): (L4 larva Ce, in situ reporter) PMID:32814896
- mec-6 (Mechanosensory abnormality protein 6): (Nematoda Life Stage, in situ reporter) PMID:12478294
- inx-12 (Innexin-12): (Nematoda Life Stage, in situ reporter) PMID:19621339
- nlp-6 (Neuropeptide-Like Protein): (Nematoda Life Stage, in situ reporter) PMID:11717458
- pnc-1 (nicotinamidase): (Nematoda Life Stage, in situ reporter) PMID:24753121
- unc-9 (Innexin;Innexin unc-9): (Nematoda Life Stage, in situ reporter) PMID:19621339
- nfyb-1 (Nuclear transcription factor Y subunit nfyb-1): (Nematoda Life Stage, in situ reporter) PMID:36330709
- eat-20 (Abnormal pharyngeal pumping eat-20): (Nematoda Life Stage, in situ reporter) PMID:10655217
- daf-1 (Cell surface receptor daf-1): (Nematoda Life Stage, in situ reporter) PMID:10887089
- lys-1 (Lysozyme-like protein 1): (Nematoda Life Stage, in situ reporter) PMID:12176330
- agr-1 (Agrin): (Nematoda Life Stage, in situ reporter) PMID:17710131
- mapk-15 (Mitogen-activated protein kinase 15): (Nematoda Life Stage, in situ reporter) PMID:28745435
- madd-4 (Protein madd-4): (Nematoda Life Stage, in situ reporter) PMID:22014523
- ceh-100 (Homeobox domain-containing protein): (L4 larva Ce, expression assay) PMID:32814896
- top-1 (DNA topoisomerase 1): (Nematoda Life Stage, in situ reporter) PMID:22452997
- ceh-39 (Homeobox protein ceh-39): (L4 larva Ce, in situ reporter) PMID:32814896
- trp-4 (Ion transport domain-containing protein): (Nematoda Life Stage, in situ reporter) PMID:33378642
- inx-18 (Innexin): (Nematoda Life Stage, in situ reporter) PMID:19621339
- goa-1 (Guanine nucleotide-binding protein G(o) subunit alpha): (Nematoda Life Stage, in situ reporter) PMID:7886454
- che-2 (WD_REPEATS_REGION domain-containing protein): (Nematoda Life Stage, in situ reporter) PMID:10518500
- osm-6 (Intraflagellar transport protein 52 C-terminal domain-containing protein): (Nematoda Life Stage, in situ reporter) PMID:9475731
- deg-3 (Acetylcholine receptor subunit alpha-type deg-3): (Nematoda Life Stage, in situ reporter) PMID:7718248
- ceh-18 (Homeobox protein ceh-18;POU domain protein): (L4 larva Ce, in situ reporter) PMID:32814896
- mir-124 (ncRNA): (Nematoda Life Stage, in situ reporter) PMID:20176573
- unc-103 (Cyclic nucleotide-binding domain-containing protein;Potassium voltage-gated channel unc-103): (Nematoda Life Stage, in situ reporter) PMID:16399684
- aqp-6 (Aquaporin): (Nematoda Life Stage, in situ reporter) PMID:17229810
- ceh-82 (Homeobox domain-containing protein): (L4 larva Ce, in situ reporter) PMID:32814896
- daf-9 (3-ketosteroid oxygenase;Cytochrome P450): (Nematoda Life Stage, in situ reporter) PMID:11782415
- elp-1 (Echinoderm microtubule-associated protein-like elp-1;HELP domain-containing protein): (Nematoda Life Stage, in situ reporter) PMID:19014691
- exc-7 (RRM domain-containing protein): (newly molted young adult hermaphrodite Ce, expression assay) PMID:32550450
- nmgp-1 (Neuronal Membrane GlycoProtein): (adult hermaphrodite Ce, in situ reporter) PMID:34816431
- unc-8 (Degenerin unc-8): (Nematoda Life Stage, in situ reporter) PMID:36330709
- ceh-30 (Homeobox protein ceh-30): (L4 larva Ce, in situ reporter) PMID:32814896
- ceh-32 (Homeobox protein ceh-32): (L4 larva Ce, expression assay) PMID:32814896
- ceh-58 (Homeobox domain-containing protein): (L4 larva Ce, expression assay) PMID:32814896

Identifier: WBbt:0004551
Parent terms: is a IL1 neuron; is a head neuron; part of IL sensillum right; part of anterior ganglion (post)
